Organism: Mus musculus
Source: Enrichr library Allen Brain Atlas
Set type: genes expressed above or below the brain average in a brain structure
Resource: http://www.brain-map.org/

Up-regulated or higher (301):
C2ORF82, Vwf, Ube2l6, C11ORF94, Mrc2, Cd209b, Rps27l, Tmem240, Btnl2, Ino80c, Smoc1, Plch1, Unc13c, Zfp711, Hk3, Sgk2, Oas3, C3ar1, C15ORF40, Hgf, Rnase11, Cavin1, Egfl8, Arhgap28, Loxl4,
Cst5, Pcdha6, Nid1, Wnt3a, Ackr5, Gcnt2, Tatdn3, Abcb7, Hal, Jmy, Amn, Edn1, Col1a1, Colec12, Wnt5a, Dab2, Gata6, Lrrc69, Itm2a, Grpel2, Vpreb3, Pask, Foxd1, Pear1, Tspan8,
Mill2, Dcaf6, Trip6, Higd1c, Ccl24, Aldh1a2, Nr2e3, Reg3g, Atp13a5, Bdh2, Itih2, Sap18, Diaph3, Gstcd, Hp, Tifa, C1ORF111, Nkg7, Btn2a2, Afm, Nt5c2, Irx4, F8, Zfp36, Aurkc,
Il18r1, Gpc5, Crisp2, Parp10, Itih5, Myo15a, Kcnk5, Uaca, Rtl4, Cercam, C10ORF82, Aloxe3, Myo1f, Fbxw9, Fermt2, Notch3, Mmp27, Adamts2, Nxt2, Tex12, Rfesd, Irx2, ZNF384, Cfi, Nyx,
CYP4F22, Styxl2, Slc13a4, Prdm6, KIF4A, Col13a1, Tmem100, Mex3c, Slc12a7, Ninj2, ZNF226, Dpy19l4, Hgd, Rnase12, Vtn, Slc6a12, Serpind1, Or13d1, Itgae, Nup160, Trem1, Lsp1, Slc19a1, Sdr16c5, CMTM2,
Dkk1, Plat, Styk1, Nup210l, Six5, Or51f2, Pias3, Rpe65, Abca12, Rwdd4a, Bcas1, Nt5e, Pkp4, Zfp580, Mgp, Nlrc4, Adamts7, Vsig2, Ccdc182, Kctd19, Slc26a11, Il1rl1, Hdac10, Sema3d, Best1,
Hoxc9, Guca2a, Rnf135, Opn1mw, Efemp1, C1ORF185, Nrl, Aebp1, Ca9, Bnc2, Efcab7, Slc16a3, Lrtm1, Serpinb13, Hcrtr2, Btla, Pgk2, C7ORF62, Ripor3, Igf2, Gatad2a, Pde3b, Zfp41, Sned1, Serpinh1,
Zbtb12, Serpinb12, Vsig10l, Decr1, Spint1, Lims2, Gjb6, C5ORF45, Ugt3a1, Pign, Cnot6, Bst1, Nsun3, Hsd17b6, OR8H1, Piwil4, Syf2, Klk12, Or2ag1, Kcnmb2, Dut, Parp12, Mad2l1bp, Upk3b, Kel,
Timp3, Ucn3, Lipm, KIAA1751, Gpr15, Phex, Invs, Or10a2, Ldlrad3, Gfi1, Taar9, Abca9, Myl9, Arsi, Nphs2, Prg2, Ly6g6d, Bmp4, Angptl7, Abhd15, Grn, Nemp2, Prf1, Wdsub1, C5ORF46,
Ccl19, Mfng, Slc6a13, Thbd, Ankk1, Eng, Unc45b, Cyth4, Slc6a20b, Tnfrsf18, Cfb, Tnfsf18, Fdxacb1, Rnf111, Fam180a, Itgb2, Cdcp1, Pth2r, Tdrd6, Art1, Card11, Bmp2, Cyp20a1, Renbp, Cutc,
Il13ra2, Pfn4, Fmr1, Gramd2a, Or52b2, Catsperg2, Sfxn1, Rhbg, Fgf4, Slc6a18, Tirap, Mbtd1, Icos, Napsa, Caps2, Tgfb1, Dtymk, Calcrl, Zic4, Or6f1, Snx4, Aqp8, Bgn, Wtip, Or5i1,
Scarf1, Lyg1, Gli3, Mmp14, Klrd1, Grtp1, Il24, Prkag3, Fcgrt, Stk33, Dock5, Scarf2, Gnat2, Aldh7a1, C16ORF70, Prrg4, Rpp40, Vgll1, Slc43a1, Efcab9, C2ORF73, Arl9, Mmp10, Cxcr5, C8ORF4,
Ddr2

Down-regulated or lower (300):
Msh6, Mospd2, Ptdss2, Hoxb3, Nckap1, Atg9b, Fabp3, Zmym2, Phox2a, Nme2, Napa, Acsl5, Mrps23, Ppp1r26, Dnaja4, Bpnt2, Whamm, Efhd2, Atg16l1, Fndc5, Atrx, Ptchd1, Htatip2, Gdf3, Mest,
Ywhaq, Ark2c, Myct1, Vars1, OR13C8, Purg, Dld, Sars1, Chrna2, Idua, Cmpk1, Uck1, Morc3, Cd1d1, Adamts6, Dydc1, Golm2, Psma5, C2ORF42, Ptrh2, Wfdc5, Mllt3, Apbb3, Nmt2, Snapc2,
Prex1, Il18bp, Cnnm1, Fam53c, C4ORF22, Tctn2, Alg6, Prpf38b, Eif3d, Ndufb10, Ndufa7, Fam170a, Katnal2, Phactr3, Golgb1, Gpbp1l1, Mrpl12, Cert1, Foxn4, Dbnl, Ssr1, Timm23, Rcc2, Ttl, Mrpl50,
Socs5, Veph1, C11ORF58, Gnb3, Fam110b, Zfp628, Exoc7, Galnt2, Bltp3b, Entpd5, Auh, Chmp3, Zeb1, Cables1, Bbs7, Xcl1, Depdc7, Akap11, Phlpp2, Drc2, Polr1d, Naglu, Uqcrc2, Dnajc14, Fastk,
Klhl15, Cend1, Denr, Ccdc57, Fbxo44, Tssk4, Pfkp, Mlana, Bbs4, Huwe1, Wbp1, Dnttip1, Septin3, Cryba4, Cs, Esd, Pigf, Atxn7l2, Rabepk, Cacna1e, Pex6, Tmed3, Ccdc86, Gtf3c6, Lin52,
Lmo7, Pak1ip1, Hdac5, Hcn4, Sdhb, Vps41, Srd5a3, Pnrc1, Tpd52l2, Ppp1r2, Prok2, Nucb2, Zfp385b, Gabrb3, Mrfap1, Tysnd1, Aicda, Psme3ip1, Frem1, Tspan32, Zbtb7b, Rpl30, Slc5a3, Ylpm1, Cdc37l1,
Cdh13, Spred3, Map3k12, C4ORF46, Atoh8, Lsm10, Leng1, E2f6, Zfp146, Stard3nl, Irx6, Vps4b, Thada, Cdr2l, Srl, Plbd2, Prpf18, Slx4, Me2, Epm2a, Ptpn14, Lmf1, Atp5pb, Pggt1b, Flii,
TAS2R16, Pip5k1b, Syt13, KIAA0100, Taf1, INS, Lin7c, Odad3, TP63, Bin1, Ostm1, Rtl5, NAT6, Cxcl3, Pdcd6, Rhbdl3, Ccdc122, Apom, Apbb1, C15ORF52, Cops6, Lmod3, Myrip, Gucy1b1, Kcnk1,
Kctd20, Eef1e1, Ngrn, Pank4, Atp1a1, Htt, Upf3a, Dhrs13, Mrpl21, Ift81, Dlgap4, Mrps2, Dpf1, Usp21, Fam117a, Eid3, Lin28b, Lin7a, Ccdc97, Irf8, Gpr171, Ccdc124, Rbfox1, Arhgef18, Eif2s1,
Ccndbp1, Capn3, Plxna2, Cadps2, Snx13, Tm7sf2, Fanci, Cntnap4, Dcaf8, Trub1, Drc7, Mettl14, Kif5c, Ndrg4, Sar1b, Cops7a, Dusp14, Itfg2, Birc5, Ip6k2, Pde8a, Hmgxb3, Ddx18, Ppp2r2c, Cftr,
Timm13, Ipo9, Anks3, Uqcr11, Ar, Tmem121, Pwwp2b, Mmp15, Slfnl1, Drc3, Prap1, Ythdc1, Cxcr1, Slc7a5, Mgam, Stx7, Isg15, Dnajc21, Efna5, Cab39, Morn1, Arl4c, Wdr4, Dusp9, Madd,
Srpk1, Tonsl, Morf4l1, Riox2, Tada2b, Utp25, Mrpl51, Ube2q2, Retreg1, Mier2, Ntf5, Psmc2, Paics, Ostc, Rala, Sez6l2, Apobr, Ly6g6c, Ppcdc, Mreg, Polr2a, Rrp15, Srxn1, ZNF3, Fabp1

Gene list: microcellular tegmental nucleus
